Organism: Homo sapiens
Source: Human Phenotype Ontology gene annotations

Genes with this phenotype in their diseases (7):
- KCNH1 (potassium voltage-gated channel subfamily H member 1): Zimmermann-Laband syndrome (ORPHA:3473, frequent)
- SETBP1 (SET binding protein 1): Schinzel-Giedion syndrome (ORPHA:798, frequent)
- ATP6V1B2 (ATPase H+ transporting V1 subunit B2): Zimmermann-Laband syndrome (ORPHA:3473, frequent)
- KCNN3 (potassium calcium-activated channel subfamily N member 3): Zimmermann-Laband syndrome (ORPHA:3473, frequent)
- KMT2A (lysine methyltransferase 2A): Wiedemann-Steiner syndrome (OMIM:605130, 1/1)
- NEU1 (neuraminidase 1): Juvenile sialidosis type 2 (ORPHA:93399, occasional); Congenital sialidosis type 2 (ORPHA:93400, very rare)
- SRCAP (Snf2 related CREBBP activator protein): Floating-Harbor syndrome (OMIM:136140, 1/1)

Phenotype: Generalized hypertrichosis
Generalized excessive, abnormal hairiness.
Identifier: HP:0004554
Synonyms: Generalised hypertrichosis
Parent terms: is a Hypertrichosis
